Organism: Homo sapiens
Source: DGIdb

Targets (6):
- ADRA1A (adrenoceptor alpha 1A): inhibitor; ChEMBL
- ADRA1B (adrenoceptor alpha 1B): inhibitor; ChEMBL
- ADRA1D (adrenoceptor alpha 1D): inhibitor; ChEMBL
- ADRA2C (adrenoceptor alpha 2C): PharmGKB
- ADRB1 (adrenoceptor beta 1): inhibitor; ChEMBL, PharmGKB, TTD, TdgClinicalTrial
- ADRB2 (adrenoceptor beta 2): inhibitor; ChEMBL, TTD, TdgClinicalTrial

Compound: BUCINDOLOL HYDROCHLORIDE
